nucleobase-containing small molecule metabolic process
Macaca mulatta, Gene Ontology annotations

The cellular chemical reactions and pathways involving a nucleobase-containing small molecule: a nucleobase, a nucleoside, or a nucleotide.

Identifier: GO:0055086
Synonyms: nucleobase, nucleoside and nucleotide metabolism
Parent terms: is a nucleobase-containing compound metabolic process; is a small molecule metabolic process
Child terms with annotated genes: nucleoside phosphate metabolic process (420); nucleobase metabolic process (28); nucleoside metabolic process (41); nucleobase-containing small molecule interconversion (2); nucleobase-containing small molecule biosynthetic process (13); nucleobase-containing small molecule catabolic process (16)
Aspect: biological process
Further genes annotated only to more specific terms: 436
Evidence codes: IEA electronic annotation

Genes annotated directly: involved in, IEA (12):
- NME4 (NME/NM23 nucleoside diphosphate kinase 4)
- NME1 (NME/NM23 nucleoside diphosphate kinase 1)
- A0A5F8A4Z4
- GART (phosphoribosylglycinamide formyltransferase, phosphoribosylglycinamide synthetase, phosphoribosylaminoimidazole synthetase)
- NME6 (NME/NM23 nucleoside diphosphate kinase 6)
- NME3 (NME/NM23 nucleoside diphosphate kinase 3)
- AK4 (adenylate kinase 4)
- CAD (carbamoyl-phosphate synthetase 2, aspartate transcarbamylase, and dihydroorotase)
- AK2 (adenylate kinase 2)
- AK5 (adenylate kinase 5)
- F7GWL3
- AK3 (adenylate kinase 3)
